Organism: Homo sapiens
Source: ChEA3 tissue library, ovary
Content: genes co-expressed with the factor in samples of this tissue

Co-expressed genes (300):
TPM1, ULBP2, HMSD, SEPTIN10, DDAH1, COPS4, BBS7, IKBIP, CRY1, SETD9, RPL7AP28, BDNF, GLRB, PDE6D, ANAPC13, AC008427.2, ERLIN1, PGAM1, PTTG1, RANP1, BFSP1, DPH3, OLA1, CLIC4, ADK,
VAMP3, TEX30, NETO2, AP3M1, C12orf75, AC108463.2, VDAC2, SGPP1, CRIM1, TMSB15B, NPPC, GALNT14, ADAM21, SNX24, MRPS9, TPX2, ADAM9, SLC35G1, ESD, RGS20, CEACAMP5, SLC25A17, CDKN2AIP, METAP1, GLMN,
TMEM50A, RP11-111F5.2, IL18, SCRN1, PRPS1, C9orf40, DNAJC25-GNG10, REXO2, DDX1, RFLNB, ATP1B3, ABCE1, RAN, COMMD8, CDK7, CDK6, CCN1, BAG2, SPDL1, KPNA2, CALU, GPR176, MAPRE1, TIMM23, TAF13,
RHOA, RAP1GDS1, NSF, GAS2L3, DBF4, ADGRG6, UBE2G1, EIF2S1, RNASEH1P2, OGFRL1, ANXA5, SLC25A3, COCH, SP9, GLRX3, PARP2, MICU1, TAF9, MOCS2, DLGAP5, SNAPC1, RP11-529K1.3, GBX2, ZNF816-ZNF321P, HBS1L,
BUB1, SKA2, PDSS1, ZNF602P, CYTL1, NOC3L, DYNLL1, PPME1, SH2D5, AL022067.1, STEAP1B, DUSP3, PEX3, PURG, EXOC5, MRPL39, COQ2, CDC123, KLHL13, CFL2, NT5E, DDX19B, NQO1, WWC2, TUBB3,
ELOVL4, CCND1, EEF1E1, EIF5A2, MINPP1, NRAS, UXS1, MKRN2, S100A10, NDUFB4P8, DNAJC8, NUP93, TOR1B, DCPH1, RP13-16H11.9, GULP1, MED28P1, CYCS, KIFBP, FABP5P7, GDA, ANXA2, ZNF619P1, ARCN1, RAB32,
ANKMY2, DIAPH3, CSE1L, SMIM13, GNAI1, IFNWP19, CCNH, GLRXP3, CORO1C, SCCPDH, SF3B6, DLAT, GTPBP4, RANBP6, ACOT9, WDR47, ANLN, SUCLA2, ERCC6L, PIGK, RHOBTB3, INA, GDI2, ASF1A, FKBP3,
SBDS, SPAG1, PSG9, DMRTA2, LDHA, MBIP, C6orf120, VTI1B, CATSPERZ, PPP6C, PYGL, PTS, RNGTT, CFAP20, ELOVL2, B3GLCT, MYL12A, DEPDC1B, PPAT, HSF2BP, CDKN3, DEGS1, POLE2, HMMR, KPNA3,
ATP6V1D, SYNGR3, SOAT1, CTD-2021K4.1, EXOSC9, KCNIP1, JPT2, ISCA1P1, FIBCD1, METTL4, MGAT2, MTRF1L, COPS3, PRDX1, CHAC2, G3BP2, HSPA4L, CWC27, IGF2BP3, GLS, CAP2, PSMB7, DPY19L1, PLK2, EIF2S2,
ORC3, SPMIP4, POLR3B, HSPA13, LSM12P1, KDELR3, VAMP7, ACO1, DPM1, TMSB15A, ZNHIT6, RRAS2, UCHL1, CDC7, PRPS1P2, HOXA7, AURKA, TCP1, RMC1, RAB23, BMS1, PAIP2, DNER, ITGB1, AMOTL2,
POGLUT3, WDHD1, TAF5, TBCE, PAPSS1, PVR, POLR3G, SEPTIN11, GGH, GBE1, UTP15, RPF2, UBE2A, RP11-408P14.1, DCTD, PEG10, AKR1B1, HDGFP1, UTP4, VN1R82P, P3H2, DCUN1D5, PTPN11, SNX6, STK26,
MNAT1, PLCXD2, CYB5B, RABL3, GPN3, RALB, USP10, CCNA2, SMG8, SRR, DNAJC6, CHUK, HOXA5, TXNDC9, HDDC2, POU3F2, PRMT9, DTD1, PFN4, UCHL3, VPS35, MRPL35P3, RPL26L1, ULK4P3, TBX20

Transcription factor: HOXA1 (homeobox A1)
